# interrenal vessel

Organism: Danio rerio
Source: ZFIN single-gene phenotypes, by affected structure or process
Aspect: zebrafish anatomy

The interrenal vessel (IRV) is the blood vessels supplying the interrenal gland. It is formed by sprouting from the dorsal aorta.  The development of the IRV is temporally and spatially correlated with the initiation interrenal gland formation.  After traversing the interrenal tissue, the IRV connects  to the posterior end segment of the anterior mesenteric artery where two branches of swim bladder arteries branched out.  Angiogenic sprout is visible between 34 and 48 hpf with blood flow by 3dpf.

Genes whose perturbation gives this phenotype (3):
- fn1a (fibronectin 1a): (absent) s843Tg + MO3-fn1a ZDB-PUB-120905-5; (absent) fn1a<kt259/kt259>; s843Tg ZDB-PUB-120905-5
- nr5a1a (nuclear receptor subfamily 5, group A, member 1a): (cell absent) nr5a1a<b1388/b1388> ZDB-PUB-210317-11
- nr5a1b (nuclear receptor subfamily 5, group A, member 1b): (cell disorganized) nr5a1b<b1389/b1389> ZDB-PUB-210317-11; (cell decreased distribution) nr5a1b<b1389/b1389> ZDB-PUB-210317-11; (cell hypotrophic) nr5a1b<b1389/b1389> ZDB-PUB-210317-11; 1 more

Identifier: ZFA:0005801
Synonyms: IRV
Parent terms: is a anatomical entity; is a blood vessel; part of interrenal gland
